# superpathway of pyrimidine ribonucleotides de novo biosynthesis

Organism: Homo sapiens
Source: Harmonizome dataset HumanCyc Pathways
Set type: pathway
Association: protein-pathway associations from curated pathways
Measurement: association by literature curation

Genes (12):
CAD CMPK1 CMPK2 CTPS1 CTPS2 NME1 NME3 NME4 NME5 NME6 NME7 UMPS

Link: http://humancyc.org/HUMAN/NEW-IMAGE?type=PATHWAY&object=PWY0-162
